Organism: Homo sapiens
Source: ChEA3 tissue library, pancreas
Content: genes co-expressed with the factor in samples of this tissue

Co-expressed genes (300):
MRPS36P4, RP11-108M11.3, KATNBL1P2, MTND5P5, TRBV25OR9-2, NMTRQ-TTG12-1, H3P26, CTD-2579N5.4, OR2W1, CTD-2037K23.1, RP11-68D16.1, MTND5P20, MTND1P28, AP000648.6, OR9K1P, AC023449.2, RP11-85L21.5, ELOBP3, RP11-265D20.1, RP11-403D15.1, MTCO3P20, COX6CP11, RP11-11A5.1, CTA-331F8.1, AC099799.1,
RP11-224O19.5, RP11-708H21.1, SPATA8, RP11-69L16.6, RP11-790I12.3, CT45A8, RP1-57E3.1, MTND6P9, MTND6P2, SRSF10P1, RP11-90P16.1, SLC25A1P1, RP11-313H3.1, SQSTM1P1, LL22NC03-30E12.10, AC074290.1, XAGE1A, RPL39P26, RP11-167P22.4, RP5-1115A15.2, PEBP1P3, PRDX2P1, RP11-317B17.3, NDUFB2P1, THAP5P1,
RP13-644M16.3, TMEM229A, RP4-743O11.1, RP3-363L9.1, TRBV24OR9-2, RP11-235P11.1, RP11-393K19.1, SAMM50P1, PABPC1P5, COQ10BP2, AC013268.4, BCRP6, AP004289.1, MYF6, RANBP3L, RP11-423E7.1, CALM1P1, RP11-386I14.2, NPM1P17, MTND6P15, POU5F1P5, RP11-167N24.3, ATP5MKP1, OR1K1, CTSLP1,
NDUFAF4P4, UBE2V1P2, WDR82P2, RP11-123C5.5, GAPDHP42, RP11-1148O4.1, RP11-373N24.2, AC005189.6, H1-1, TBCAP2, LSM3P5, ABCC6P1, RP3-354N19.3, YTHDF2P1, EGFL6, RP11-391J13.1, ANGPTL5, CTD-2566J3.2, GLYAT, AIMP1P1, RP11-216N14.7, FRG1KP, A4GNT, AC018865.11, MTND6P24,
AC009303.3, NDUFAF4P1, SETP10, METTL21C, SLC47A1P1, MTND4P7, RP11-39E3.5, RP11-488L18.6, MGAT4D, CTC-281M20.3, ARL2BPP10, AC009518.3, HMGB1P32, RP4-799G3.2, RP11-515C16.1, OR2U1P, POTEB2, AC009518.2, MRPL40P1, RPL22P19, FRG2HP, NUTF2P4, LRRC72, RP11-670E13.3, RP4-562J12.1,
SLC9B1P2, XXBAC-B476C20.10, RP11-449I17.9, RP11-758G22.2, RP11-585F1.8, MTND5P7, ASB14, SPANXD, RP11-9M16.3, RP11-736N17.9, RP11-126M14.1, RPL23AP63, SPANXN1, CTD-2372A4.1, SLC9B1P4, IFNW1, MTND2P26, HNRNPA1P19, CRYGC, RP11-378J18.6, RP11-344N17.9, RP11-63A23.2, AC016894.1, SCGB2A2, AC008850.3,
ERICH6B, IL3, FDPSP3, MGAT4EP, NLRP13, AC009963.3, UBA52P5, ZNF101P1, CTBP2P2, PLET1, MTND2P21, RPL37P15, RP11-483E23.3, AP000925.2, OGFOD1P1, AC116050.1, NDUFB10P2, RP4-631H13.4, EPHX3, RP11-974F13.1, TMEM247, AC006994.1, FAM209A, HMGB3P11, LYG1,
FRG2DP, AC006153.3, FMO6P, AP000350.6, RP11-390G14.1, UBBP2, RP4-620E11.4, RP11-72K17.2, SPANXN5, RP1-161N10.1, RPL23AP46, RP11-236P24.1, REM1, NT5CP1, HMGN1P10, AC010150.1, SGCZ, ADAM5, TLX3, OR51B2, SUB1P2, RFTN1P1, CTD-2017C7.3, RPL7L1P11, RP11-18B3.2,
MTCO3P9, RP11-114F3.5, PRAMEF19, CDH12P2, RP11-529G21.3, AC002553.4, MTND2P17, SEPTIN14P12, RP11-4M23.4, ELOCP22, ACTBP8, RP11-114G11.3, GVQW1, RP13-213K19.1, HTR2C, RP13-638C3.6, RP5-1052I5.2, SNRPGP4, CCR9, LGALS14, KRT18P15, H4C1, RP11-731D1.1, RP11-1396O13.1, FNDC8,
INSM2, RP11-366M4.15, NEURL2, PLGLA, HTR5BP, HNRNPA1P72, CLRN1, RPL12P28, C1DP2, KRT18P24, AC005730.2, OR51C4P, RP1-138B7.4, RP11-10I6.2, RP11-122L4.2, RP11-477G18.2, RP11-804F13.2, CRYBA1, C11orf87, MTHFD1P1, NT5CP2, RP11-848P1.7, SUGT1P2, DFFBP1, MTND2P23,
AC016577.1, ATP2B3, MS4A5, RP11-55K22.2, AL662852.1, AL929561.1, BX248413.1, CR388407.1, CR547123.1, CR933783.1, RP1-300I2.2, PNMA6B, RP11-548K12.1, RP11-467H10.1, SHC1P2, ZPBP, RPL35AP33, RP11-271C24.3, HNRNPA1P11, DDX53, PPIEL, LRRC43, CROCCP4, TRIM60P14, RP11-312J18.7,
RP11-154P18.2, HDX, BLZF2P, FRG2KP, PCDHA7, ETNPPL, UBA52P6, RP11-252P18.1, HLA-DPB2, RP11-802O23.4, ASMT, IQCF1, H2AC10P, CTC-559E9.13, TMPRSS7, CTC-559E9.12, WFDC12, SLC6A3, XAGE1B, AL355480.3, SEPTIN14P8, LAMTOR3P2, POTEA, POTEH, TMEM202

Transcription factor: NANOGP8 (Nanog homeobox retrogene P8)
